Gene set: lymphocyte - Heart
Species: Homo sapiens
Database: Enrichr library HuBMAP ASCTplusB augmented 2022
Set type: marker genes of a cell type
Resource: https://hubmapconsortium.github.io/ccf-asct-reporter/

Genes (102):
GZMB, KLHL30, AGT, IPCEF1, CD53, CD3E, DPEP2, FGD3, PARVG, CD5, S1PR4, FCER1A, TSPAN32, CD247, C1orf162, SIGLEC1, CD86, CLEC10A, MNDA, PIK3AP1, GNLY, IL10RA, LCK, VIPR2, CCL4,
CYTH4, RAMP3, SPX, HLA-DRA, ITGAM, AOAH, CD8A, FCGR2B, CX3CL1, HLA-DQB1, CD74, TMEM273, CD4, TRGC2, TAGAP, PILRA, C11orf21, NKG7, TMC8, HLA-DMB, HLA-DMA, LILRB2, GZMK, APOBR, GZMA,
CST7, ITGAL, GPR171, CLEC12A, CD300A, FYB1, CD33, HLA-DOA, RNASE6, IRAG2, JAML, TLR5, TPSB2, CD69, SLCO2B1, NPY6RP, CD2, MS4A7, GFAP, FPR3, MS4A6A, TMEM176B, LY86, LOXHD1, CD52,
GZMH, LCP2, FCRL6, SH2D1A, CXCL9, ROPN1B, MS4A1, TBC1D10C, KLRF1, CD300LF, TYROBP, ZAP70, TASL, SLA, NAPSB, IKZF1, SLC6A1, MS4A4A, HCST, CD3D, BIN2, THEMIS, ARHGAP9, CD48, FCGR2C,
CD8B, PRF1
